Term: distal myopathy 1
Species: Homo sapiens
Database: DISEASES (Jensen lab), knowledge channel; confidence from 1 to 5
Description: A distal myopathy that is characterized by autosomal dominant inheritance that has material basis in mutation in the MYH7 gene on chromosome 14q11.2.
Identifier: DOID:0070197
Synonyms: distal 1 myopathies; distal myopathy type 1; Gowers disease; Laing distal myopathy; Laing early-onset distal myopathy; MPD1
Parent terms: is a autosomal dominant disease; is a distal myopathy

Genes annotated directly (1):
- MYH7 (myosin heavy chain 7): confidence 5, MedlinePlus
